Organism: Mus musculus
Source: miEAA, MNDR precursor

microRNAs (1):
- mmu-mir-206

microRNA set: Muscular dystrophy duchenne
